Organism: Rattus norvegicus
Source: Rat Genome Database disease ontology annotations
Evidence codes: ISO sequence orthology

Genes annotated directly (8):
- Dnm1l (dynamin 1-like): ISO from ClinVar PMID:20696759
- Gdi1 (GDP dissociation inhibitor 1): ISO from ClinVar
- Igsf3 (immunoglobulin superfamily, member 3): ISO from CTD; ISO from OMIM; ISO from ClinVar PMID:25741868
- Invs (inversin): ISO from ClinVar PMID:12872123
- Nfib (nuclear factor I/B): ISO from ClinVar
- Ophn1 (oligophrenin 1): ISO from ClinVar
- Tbl1xr1 (TBL1X/Y related 1): ISO from ClinVar PMID:26769062
- Tmem208 (transmembrane protein 208): ISO from ClinVar PMID:25741868

Further genes annotated to more specific terms (1):
- Tp63 (tumor protein p63)

Disease: lacrimal duct obstruction
Interference with the secretion of tears by the lacrimal glands. Obstruction of the LACRIMAL SAC or NASOLACRIMAL DUCT causing acute or chronic inflammation of the lacrimal sac (DACRYOCYSTITIS). It is caused also in infants by failure of the nasolacrimal duct to open into the inferior meatus and occurs about the third week of life. In adults occlusion may occur spontaneously or after injury or nasal disease. (Newell, Ophthalmology: Principles and Concepts, 7th ed, p250)
Identifier: DOID:13929
Synonyms: blocked lacrimal canaliculus; IGSF3-RELATED CONDITION; lacrimal duct defect; Lacrimal Duct Obstructions; LCDD; NASOLACRIMAL DUCT OBSTRUCTION
Parent terms: is a lacrimal apparatus disease
Child terms with annotated genes: ADULT syndrome (1)
